Gene list: ALPHA-TOCOPHEROL
Species: Homo sapiens
Database: Harmonizome dataset DGIdb Drug Targets 2026
Link: https://dgidb.org/results?searchType=drug&searchTerms=ALPHA-TOCOPHEROL
Set type: drug
Association: protein-drug associations by data aggregation and curation
Measurement: association by data aggregation

Genes (16):
RALA, ATF4, PLTP, COL18A1, MMP1, GNRH1, GSR, TH, KLK3, PTH, APOE, HRAS, GSTP1, TGFB1, ABCB1, ERBB2
